microRNA set: GO0030521 androgen receptor signaling pathway
Species: Mus musculus
Database: miEAA, miRWalk GO mature

microRNAs (12):
mmu-miR-124-3p, mmu-miR-133a-3p, mmu-miR-133a-5p, mmu-miR-136-5p, mmu-miR-146a-5p, mmu-miR-155-5p, mmu-miR-17-5p, mmu-miR-208a-3p, mmu-miR-30e-5p, mmu-miR-340-5p, mmu-miR-503-5p, mmu-miR-9-5p
